Organism: Danio rerio
Source: Gene Ontology annotations
Aspect: biological process
Evidence codes: IBA biological aspect of ancestor

Genes annotated directly (1):
- gja8a (gap junction protein alpha 8 paralog a): involved in, IBA

GO term: gap junction-mediated intercellular transport
The movement of substances between cells via gap junctions. A gap junction is a fine cytoplasmic channel, found in animal cells, that connects the cytoplasm of one cell to that of an adjacent cell, allowing ions and other molecules to pass freely between the two cells.
Identifier: GO:1990349
Parent terms: is a intercellular transport
